Organism: Homo sapiens
Source: CellMarker 2.0
Tissue: Lymph
Condition: Lymphoma

Marker genes (1):
- CD77: experiment (PMID 10996204)

Cell type: EBV+ B lymphoma cell, Lymph, Lymphoma
Cell Ontology: CL:0001064
Papers: Verotoxin targets lymphoma infiltrates of patients with post-transplant lymphoproliferative disease. Leukemia research 2000 (PMID 10996204)
